Organism: Homo sapiens
Source: DisGeNET, all sources
Class: Neoplastic Process

Score below 0.1, mostly text-mined (13):
- BRAF (B-Raf proto-oncogene, serine/threonine kinase)
- TP53 (tumor protein p53)
- BUB1 (BUB1 mitotic checkpoint serine/threonine kinase)
- IDH1 (isocitrate dehydrogenase (NADP(+)) 1)
- IDH2 (isocitrate dehydrogenase (NADP(+)) 2)
- MGMT (O-6-methylguanine-DNA methyltransferase)
- POLE (DNA polymerase epsilon, catalytic subunit)
- PTEN (phosphatase and tensin homolog)
- SOD1 (superoxide dismutase 1)
- AURKB (aurora kinase B)
- OLIG2 (oligodendrocyte transcription factor 2)
- SETD2 (SET domain containing 2, histone lysine methyltransferase)
- LOC110806263

Disease: Childhood Giant Cell Glioblastoma
UMLS: C3899659
